Organism: Xenopus tropicalis
Source: Gene Ontology annotations
Aspect: biological process
Evidence codes: IBA biological aspect of ancestor; IEA electronic annotation; ISS sequence or structural similarity

Genes annotated directly (7):
- prxl2b (peroxiredoxin like 2B): acts upstream of or within, ISS | involved in, IBA
- ptges: involved in, IBA
- ptges2: acts upstream of or within, IEA
- ptges3: involved in, IBA
- ptgis: acts upstream of or within, IEA | involved in, IBA
- ptgs1 (prostaglandin-endoperoxide synthase 1): acts upstream of or within, IEA
- ptgs2 (prostaglandin-endoperoxide synthase 2): acts upstream of or within, IEA

GO term: prostaglandin biosynthetic process
The chemical reactions and pathways resulting in the formation of prostaglandins, any of a group of biologically active metabolites which contain a cyclopentane ring.
Identifier: GO:0001516
Synonyms: prostaglandin anabolism; prostaglandin biosynthesis; prostaglandin formation; prostaglandin synthesis
Parent terms: is a prostaglandin metabolic process; is a prostanoid biosynthetic process
Child terms with annotated genes: cyclooxygenase pathway (2)
